dark spleen
Mus musculus, Mouse Genome Informatics, Mammalian Phenotype annotations of single-gene genotypes

spleen has a darker color than normal

Identifier: MP:0014606
Parent terms: is a abnormal spleen morphology

Genes whose perturbation gives this phenotype (8):
- Chd2 (chromodomain helicase DNA binding protein 2): Chd2<Gt(RRBO46)Byg>/Chd2<+> PMID:16810678
- Tom1l2 (target of myb1-like 2 (chicken)): Tom1l2<Gt(XG909)Byg>/Tom1l2<Gt(XG909)Byg> PMID:18343975
- Slc48a1 (solute carrier family 48 (heme transporter), member 1): Slc48a1<em1Ih>/Slc48a1<em1Ih> PMID:31571584
- Psap (prosaposin): Psap<tm1Ggb>/Psap<tm1Ggb> PMID:17353235
- Spta1 (spectrin alpha, erythrocytic 1): Spta1<sph-2Bc>/Spta1<sph-2Bc> PMID:6841965
- Vhl (von Hippel-Lindau tumor suppressor): Vhl<tm1Mcs>/Vhl<tm1Mcs> PMID:17992257
- Cd24a (CD24a antigen): Cd24a<tm1Pjln>/Cd24a<tm1Pjln> PMID:9028339
- Lgmn (legumain): Lgmn<tm1Ihn>/Lgmn<tm1Ihn> PMID:19106291
